Organism: Canis lupus familiaris
Source: Gene Ontology annotations
Aspect: molecular function
Evidence codes: IBA biological aspect of ancestor; IEA electronic annotation; ISS sequence or structural similarity

Genes annotated directly (3):
- PRKACA: enables, IEA; ISS; IBA
- PRKACB: enables, IEA
- PRKX: enables, IBA; IEA

GO term: cAMP-dependent protein kinase activity
cAMP-dependent catalysis of the reaction: ATP + a protein = ADP + a phosphoprotein.
Identifier: GO:0004691
Synonyms: 3',5' cAMP-dependent protein kinase activity; 3',5'-cAMP-dependent protein kinase activity; adenosine 3',5'-cyclophosphate-dependent protein kinase activity; cAMP-dependent protein kinase, intrinsic catalyst activity; cyclic AMP-dependent protein kinase activity
Parent terms: is a cyclic nucleotide-dependent protein kinase activity
